Organism: Arabidopsis thaliana
Source: UniBind robust binding sites (part 2 of 3)
Method: ChIP-seq peaks with a well-placed motif match, within 1000 bases of a transcription start site

Genes with a site, most supported first, continued:
AT2G26882, BASS2, ABCG32, COPT6, PAG1, CAM5, AT2G27130, LCR9, AAO3, AT2G27180, AT2G27260, AT2G27313, OTLD1, AT2G27385, TAS1A, AT2G27402, AT2G27420, NLP1, AT2G27460, ATCOAE, AT2G08210, AT2G27770, AT2G27800, NAT12, PD1,
AXS1, CPN60A, AT2G08215, AT2G28120, AT2G28200, AT2G08255, NCRK, AT2G28320, AT2G28330, AT2G28390, AT2G28725, AT2G28730, HIS4, AT2G28790, XBAT31, PLL4, OEP16-1, ftsh3, RTFL2, AT2G08330, AT2G29170, AT2G29180, AT2G29290, AT2G29300, AT2G29310,
AT2G29360, HAI3, SMO2-2, TUB7, ENOC, PCNA2, MAC5B, AT2G29620, AT2G29628, THIC, ASA2, CTF2B, UGT71D1, VLN1, AT2G29970, AT2G30000, TBL45, AT2G30020, AT2G08360, UBA1, AT2G30115, UGT87A2, WRKY25, AT2G30350, SIP4,
AT2G30362, AT2G30385, TPP, AT2G30460, NET4B, AT2G30540, LGT5, AT2G30600, AT2G30766, AT2G30780, GSTF9, GSTF10, AT2G30925, AT2G30930, VAR2, SKdZeta, AT2G30985, AT2G31018, ORP1A, TCP10, AT2G31090, AT2G31130, RUS2, ADF6, AT2G31220,
ERF15, CDT1A, AT2G31370, GUN1, AT2G08440, GPX2, AT2G31790, AT2G31800, AT2G31810, AT2G31820, TEJ, AT2G31945, LCR76, CVL1, FRS2, AT2G32280, GLR3.5, AT2G32415, AT2G32430, AT2G32520, CSLB04, AT2G32550, AT2G08535, RLP22, VAMP725,
AT2G32730, PAP13, AT2G32905, AT2G32910, ZFN2, AUG2, ATP3, RLP26, AT2G33051, RLP27, AT2G33205, HSP60-2, AT2G33220, YUC7, LCR49, AT2G33260, ACHT3, AT2G08560, AT2G33280, AT2G33320, AT2G08570, PDLP3, AT2G33435, BBX12, AT2G08590,
CPL3, AT2G08595, AT2G33620, AT2G33685, PP2CG1, AT2G33730, AT2G33830, AT2G08640, AT2G33847, AT2G33855, ETT, AT2G34010, AT2G34020, AT2G34050, AT2G34060, TBL37, AT2G34160, CIPK13, AT2G34300, AT2G34355, AT2G34360, LHB1B1, UREG, AT2G34510, AT2G34590,
AT2G34610, ACD11, NF-YA4, FAH1, CAT5, AT2G34970, AT2G34985, AT2G34990, ATL9, KUP11, AT2G35120, AT2G35140, AT2G08710, AT2G35170, AT2G35250, AT2G35260, AT2G35290, LEA18, PLL1, AT2G35360, GDCH, AT2G08725, AT2G35382, AT2G35384, AT2G35387,
AT2G08735, BRXL1, AT2G35605, UBQ7, AT2G35680, ACX5, OWL1, scpl26, AT2G35790, SAMTL, AT2G35820, AT2G35850, AT2G08775, AT2G35880, AT2G35970, LOG2, EMB3114, E2F3, AT2G36026, AT2G36030, ABS2, AT2G36130, AT2G36140, AT2G36150, AT2G36160,
AT2G36200, APG10, AT2G36240, AT2G36290, AT2G36295, AT2G36300, FACE2, AT2G36330, AT2G36350, SBE2.1, AT2G08795, TRM27, AT2G36470, AT2G36480, AT2G08805, ProT3, AT2G36600, AT2G36630, AT2G36690, DOGT1, GAMMA-TIP, GSL8, AT2G36860, XTH32, MAT3,
AT2G36980, SIGF, AT2G37000, TRFL8, PAL1, RIP2, AT2G37120, AT2G37140, AT2G37220, AT2G37230, AT2G37240, ADK, RPS5B, ABCG33, ABCI16, AT2G08870, NAKR2, UMAMIT13, AT2G37470, AGD7, AT2G37555, SLT1, AT2G37580, DOF2.4, AT2G08885,
AT2G37840, AT2G37880, emb1513, COPT4, AT2G37930, AT2G08900, AT2G08905, AT2G08910, AT2G08915, SOUL-1, AT2G37975, AT2G38000, AT2G38010, AT2G38025, AT2G38030, CAC3, DET2, AT2G08930, AT2G38160, APD1, AT2G38250, AMT2, AT2G08955, MIR390a, AT2G08960,
DREB19, AT2G38350, PRA1.B4, AT2G38365, AT2G38410, AT2G38420, AT2G38480, AT2G38500, AT2G38550, AT2G38610, GAUT7, AT2G38660, PECT1, AT2G38740, ANNAT4, AT2G38800, HTA8, AT2G38820, YLS5, AT2G38870, NF-YB1, PHT1;4, ERO2, AT2G09005, AT2G39170,
ATATH8, AT2G09015, AT2G09020, SNZ, AT2G39360, AT2G39420, TRM18, AT2G39445, MTP11, RPL23AA, ACR9, AT2G39580, BIK1, TAS1C, AT2G09060, AT2G09065, RHC2A, AT2G39725, AT2G39750, BPM3, MIR8121, RNS2, P5CS1, AT2G39865, AT2G39870,
AT2G39920, ISA1, AT2G09090, AT2G39950, EIF2, AT2G09110, ELF4, AT2G40085, ATH9, AT2G40200, AT2G40230, AT2G09140, AT2G40270, AT2G40280, PYL6, DREB2C, AT2G40430, ASG8, AT2G40480, HEME2, ETG1, RR16, AT2G40815, DPE2, AT2G40860,
CYSA, MYBC1, AT2G40980, CAMBP25, AT2G41050, AT2G09215, EEL, AT2G09220, TCH3, AT2G41150, AT2G41160, BHLH100, AT2G41250, AT2G09240, SSL2, AT2G09250, AT2G41312, BOP2, AT2G41410, ERD15, AT2G41475, SFGH, GPDHC1, MIR778, TFIIB,
AT2G41650, AT2G09295, NTRC, AT2G09300, ABCA1, AT2G41705, AT2G09305, AT2G41710, AT2G41750, AT2G41760, AT2G41820, AT2G41830, OXS2, AT2G41905, AT2G41960, AT2G42030, AT2G42040, AT2G42110, AT2G09335, AT2G42180, AT2G42190, SPL9, MIR156j, OEP16-3, AT2G42220,
AT2G09355, AT2G09360, AT2G42320, BZIP34, AT2G42390, AT2G42450, COR15A, AT2G42550, TBL39, GRF9, RLP29, CYP718, AT2G09405, PAR1, MPK20, AT2G42910, AT2G42955, AT2G42960, PIF4, SPPL3, AT-P4H-1, AT2G09420, ARA4, AT2G09425, AT2G43160,
AT2G43200, AT2G43270, AT2G43280, MSS3, AT2G09435, AT2G43300, AT2G43310, AT2G43320, INT1, AT2G43340, AT2G43470, AT2G43480, TI1, AT2G43540, AT2G43550, AT2G43560, IQD14, SSI2, AT2G43730, OASB, AT2G43760, AT2G09500, AT2G43780, MPK6, AT2G43795,
LSM6B, HOL1, AT2G43945, OEP37, AT2G44060, ARL, AT2G44140, ASHH3, MTHFR2, AT2G44198, AT2G44200, AT2G44230, AT2G44280, AT2G44300, AT2G44310, AT2G44320, PEN2, AT2G44578, AT2G44600, CHL-CPN10, AT2G44670, DAD1, AT2G44860, AT2G44870, ASG3,
AT2G45023, AT2G45030, AT2G45060, AT2G45120, SPX3, ATG8E, AT2G45180, AFO, SAUR36, GAE4, CRR4, AT2G09620, AT2G09625, DHDPS2, AT2G45460, AUR3, AT2G09650, AT2G45540, CYP76C1, AT2G45590, AT2G45630, SAP18, AT2G45700, AT2G45710, AT2G45720,
AT2G45730, PEX11D, AT2G45750, PLIM2a, AT2G45810, AT2G45820, AT2G45850, AT2G45910, UBC6, AT2G46060, MPK12, KPHMT1, AT2G46120, WRKY43, ABIL1, GBF3, AT2G46320, JAR1, WRKY46, GAUT2, AT2G46490, AIB, ARF11, AT2G09735, AT2G46600,
RS31a, KCS13, AT2G46735, ZAT, AT2G46810, CCA1, NGA1, AT2G46890, AT2G46930, AT2G46940, CYP709B2, AT2G09780, AT2G47010, AT2G09785, AT2G47090, AT2G47100, UBQ6, SDR3, GolS1, AT2G47200, AT2G47210, LACS1, UPB1, AT2G47370, AT2G47380,
CAO, AT2G47500, AT2G09945, SWI3A, GSTF8, ABCC4, AT2G47870, AT2G47890, TLP3, CRR6, NET3C, DEG2, AT2G48000, RKF3, AT2G48060, RPH1, HYP1, MTO1, AT3G01130, HB20, AT3G00980, AT3G00985, AT3G01311, AT3G01313, AT3G01316,
AT3G01005, AT3G01360, CFM2, AT3G01380, VMA10, AT3G01400, AT3G01430, AT3G01450, AT3G01035, AT3G01475, CA1, AGP11, AT3G01705, AT3G01740, AT3G01750, AT3G01850, AT3G01860, AT3G01890, AT3G01960, AT3G01961, AT3G01980, ACR6, AK3, AT3G02030, AT3G02065,
AT3G02070, RPK2, AT3G01095, TMAC2, PTF1, AT3G02160, RGP1, AT3G02270, AT3G02315, GAUT9, COL2, AT3G02390, AT3G02400, SAMDC, AT3G02500, LBD41, MEE31, STE1, LPP3, AT3G02630, AT3G02650, AT3G02677, NBS1, AT3G01135, AT3G02700,
AT3G02710, AT3G02750, AT3G02760, PFA-DSP3, AT3G01145, AT3G01155, AT3G02840, AT3G01205, AT3G02910, RPA32B, AT3G02930, AT3G01225, MCC1, CSLD3, VGT1, AT3G03100, ARFB1C, AT3G03170, NAC045, EXPA13, AT3G03370, DEG7, AT3G03440, AT3G03460, NPC3,
RPS2, AT3G03610, AT3G03620, UNE7, AT3G03770, MS2, SYP131, SAUR29, AT3G03826, SAUR28, SAUR27, AT3G03870, AT3G03890, ECT1, AT3G04000, APY1, SIP1A, AT3G01395, GLR1.1, GAPC1, AT3G04140, AT3G01425, AT3G04210, SEC, AT3G04250,
emb2458, SUVR4, AT3G04443, AT3G04450, AT3G04470, AT3G04480, AT3G04485, AT3G04540, AT3G04545, AT3G04590, DAN1, WDL1, WRKY39, IAA16, RALFL21, SWP, AT3G04750, AT3G04760, MIR167c, TIM23-3, AT3G04855, AT3G01525, DRT102, AT3G04890, AT3G04920,
AT3G04930, AT3G01595, AT3G05050, GID1A, AT3G05130, AT3G05150, AT3G05160, AT3G05170, AT3G05220, AT3G05270, AT3G05320, RLP31, ALY2, AT3G05390, AT3G05400, AT3G05470, RAD9, AT3G05510, CPA, AT3G05570, U1.7, AT3G05675, U1.6, AT3G05700, SYP43,
AT3G05910, AT3G05936, AT3G05940, STP6, LACS6, AT3G05975, NP3, MUTE, AT3G06125, AT3G06130, LUL4, AT3G06150, AT3G06160, AT3G06330, TLP9, AT3G06470, PDK, SFR2, PAPS3, AT3G01865, ACLB-1, AT3G66652, AT3G06660, AT3G06770, AT3G01895,
AT3G06780, BRCC36B, AT3G06840, AT3G06868, AT3G06890, AT3G06895, U4.2, AT3G01905, AT3G06950, SGT, AT3G07025, AT3G07030, AT3G07090, AT3G07115, AT3G07120, AT3G01935, AT3G07150, GSL10, AT3G07170, AT3G07215, FHA2, AT3G07230, AT3G07255, AT3G07260, AT3G07270,
AT3G07320, CSLC6, AT3G07460, AT3G07500, AT3G07540, AT3G07640, COL9, p24beta2, AT3G07690, Hsp89.1, OBE1, TK1a, MAPKKK6, PLC2, AT3G08520, AT3G08530, KOB1, AT3G08570, AAC1, AT3G08610, AT3G08620, AT3G08636, AT3G08640, AT3G08670, TH9,
S6K2, PK1, AT3G08840, AT3G08870, AT3G08880, AT3G08890, AT3G08960, ATERDJ3A, AT3G09000, OPS, AT3G09180, AT3G09190, MYB1, AT3G02165, ORP3B, MT2A, AT3G09470, AT3G09480, AT3G09490, AT3G09540, AT3G09550, PAH1, AT3G09570, AT3G09590, AT3G09595,
RVE8, AT3G09720, AT3G09730, AT3G09760, CDC48, ATB' BETA, AT3G02285, PAP16, DFC, AT3G10185, AT3G10180, AT3G10190, AT3G02295, AT3G10210, EMB2804, AT3G10260, PAL4, SEC8, FLD, HB2, AT3G10605, AT3G10610, NUP1, AT3G10720, SUN2,
ASD1, MIR158a, AT3G10760, BZIP28, MES17, AT3G10915, MSD1, AZG1, AT3G11120, AT3G11130, AT3G11165, FAD7, AT3G11210, ELO1, AT3G11230, AT3G11280, AT3G11285, PIRL9, UGT76B1, MYB65, AT3G11470, AT3G02425, AT3G11490, DGD1, AT3G11720,
ATFP8, AT3G11740, AT3G11745, AT3G11780, AT3G11800, SYP121, AT3G11825, AT3G11890, ANT1, AT3G11930, AT3G12020, TBL1, RGTB2, emb2738, FAD2, EML1, AT3G12190, RBR1, AT3G12290, ITN1, ELC, AT3G12470, NF-YC11, TRFL9, FYD,
AT3G12590, NUDT16, AT3G12710, AT3G12870, AT3G12880, AT3G02605, BRG3, AT3G12950, AT3G12955, AT3G02635, HAC5, ECT5, AT3G13061, AT3G13062, AT3G13120, AT3G13175, EMB2769, DDI1, AT3G13240, AT3G13275, AT3G13277, VCS, AT3G13310, AT3G13335, AT3G13340,
AT3G13350, AT3G02685, BRL3, AT3G13410, AT3G13420, AT3G13437, AT3G13440, TBP1, ECT2, Cpn60beta2, AGP12, MYB5, PUT4, LDL2, PRA8, MIR823, AT3G02745, BGAL1, AT3G02775, U6-26, AT3G13857, RHD3, AT3G13880, AT3G13882, AT3G13910,
AT3G02795, EIF4A1, AT3G13930, AT3G13940, AT3G02805, AT3G02815, ATBRXL2, AT3G14067, AT3G14075, LSM1B, EXO70D3, AT3G14100, HAOX2, AT3G14160, AT3G14170, AT3G14172, ASIL2, AT3G14205, AT3G14220, AT3G14240, FAB1B, AT3G02915, SRF7, GOX1, AT3G14452,
AT3G14463, AT3G14560, NTMC2T6.2, AT3G14595, CYP72A13, CYP72A15, AT3G14700, MPK19, AT3G02995, SWEET2, MSL5, AT3G14840, TBL41, AT3G14960, RIP1, AT3G15055, RABA1g, HCF243, AT3G15115, AT3G15130, AT3G03035, AT3G03055, AT3G03065, AT3G15220, AT3G15240,
AT3G15300, AT3G15350, AT3G15351, AT3G15356, AT3G03105, MT3, AT3G15357, TRX-M4, AT3G15440, AT3G15450, AT3G15520, AT3G15578, APG8H, AT3G15585, AT3G15710, AT3G15720, AT3G15740, AT3G15750, ROD1, PIFI, FAD5, WSIP2, AT3G15890, AT3G15900, NAI2,
MFP1, AT3G16010, PSAH-1, AT3G03225, DELTA-TIP, AT3G16280, AT3G16350, AT3G03285, AT3G03295, AT3G16370, NSP1, NSP4, IQD26, AT3G03325, AT3G03335, AT3G16510, UGT88A1, AT3G16525, AT3G16560, TCTP, AT3G16650, AT3G03355, AT3G03365, AT3G16712, ATL2,
AT3G16780, PLDP1, AT3G03375, AT3G16840, AAE7, AT3G17030, HCF107, AT3G03455, AT3G17250, ECT6, AT3G03475, MTO3, AT3G17400, BSH, AT3G17640, YSL5, AT3G17717, AT3G17770, AT3G17780, AT3G17800, PYD1, AT3G17830, AT3G17850, AT3G03585, AT3G17890,
AT3G17920, AT3G17940, AT3G17950, XPL1, BGLU43, AT3G03615, PEX3-1, AT3G18210, AT3G18215, AT3G03645, AT3G03655, AT3G18230, AT3G18350, AT3G03675, ATSYTF, SHH2, EMB1865, AT3G18410, AT3G18420, AT3G18430, AT3G18470, CASP, AT3G03685, AT3G03695, ILR2,
ASPG1, AGL103, PUB29, AT3G18800, AT3G03785, AT3G18870, AT3G18880, ETP2, AT3G18930, AT3G18950, MEF20, ETP1, AT3G19000, AT3G19030, AT3G19035, AT3G19100, KRP6, ATG2, CYP707A4, AT3G19274, AT3G03815, ABF4, PUB25, ATCAD4, AT3G19480,
NHD1, AT3G19520, AT3G03835, AT3G19565, BUB3.1, AT3G19630, MGT4, AT3G19680, AT3G19740, EIF4A-III, AT3G19970, FYPP3, AT3G20015, TTN9, CYP705A15, AT3G20180, PRK4, PUM5, EHD1, ERF7, AT3G20340, AT3G20350, PAP18, AT3G20510, NDR1,
AT3G20620, AT3G20650, AT3G20655, AT3G20710, AT3G20720, AT3G20800, AT3G20820, UCNL, AGP40, AT3G21140, BBX32, MSR1, AT3G21215, MKK5, AT3G04085, ABCC8, AT3G21320, AT3G04125, DMP2, UGT84A2, SGP2, AT3G21710, HYR1, AT3G04155, AT3G04165,
AT3G04175, UGT71B8, AT3G21805, ATXR2, CYCP2;1, AT3G22100, PAC1, AT3G22121, AT3G04235, AT3G22150, AOX1A, AT3G22421, IGPD, AT3G22530, AT3G22670, SOL1, AT3G04305, AT3G04315, HSFA6B, ELIP1, AT3G22845, AT3G22910, PKP-ALPHA, AT3G23080, MIR173,
ETR2, AT3G23170, ESE1, EDA6, AT3G23540, RFR1, AT3G04565, AT3G23690, AT3G23700, Tic22-III, AT3G23740, RALFL24, AT3G23860, AT3G23870, AT3G23910, BAM1, AT3G23930, AT3G23955, AT3G24080, GFAT, AT3G24093, AT3G24100, AT3G24120, GR1, AT3G24180,
AT3G24255, AT3G04685, MSH7, MBF1C, AT3G24518, AT3G04705, AT3G24530, TRM34, AT3G24760, AT3G24820, AT3G24830, AT3G24840, RLP42, QUA1, AGC2-1, AT3G25400, AT3G25410, AFH1, LAG1, AT3G04915, NIK2, AAPT2, AT3G25590, IDL1, CHUP1,
AT3G25700, AT3G25715, AT3G25716, AOC2, AT3G25870, CRF11, HMT-1, AT3G25960, ATB' DELTA, PRXQ, AT3G26080, AT3G04975, AT3G04985, CYP86C2, CYP71B20, CYP71B4, CYP71B26, AT3G26340, AT3G26395, EIF4B1, AT3G26550, AT3G26612, GAPA, LBD24, CCB1,
AT3G26730, AT3G26750, AFB2, SKL1, DRB3, TCP20, AT3G27090, GHS1, CLC-B, AT3G27325, AT3G27350, AT3G27355, SGF29a, AT3G27470, AT3G27520, AT3G27540, AT3G27550, AT3G27555, AT3G27570, ATPK7, AT3G27590, AT3G27680, LHCB2.3, AT3G27770, AT3G27831,
AT3G27999, AT3G28040, UMAMIT46, TBL22, AT3G28216, AT3G28220, AT3G28430, AT3G28450, MIR5997, AT3G28560, AT3G28570, AT3G28710, AT3G28850, ABCB19, AT3G05605, AAR3, EXPA5, AT3G29180, AT3G29240, SDR4, PHS1, AT3G29330, UGD2, PMAT2, AT3G06045,
AT3G30300, AT3G30305, AT3G30380, AT3G30460, AT3G30841, DAYSLEEPER, CHR38, AL3, AT3G42950, AT3G43110, AT3G06615, AT3G43580, AAO2, LTPG2, GSTU27, AT3G43850, AT3G43990, CAF1a, NIT3, AT3G44450, AT3G44630, ADT4, PSK3, AT3G44798, AT3G44800,
AT3G44955, scpl48, AT3G45040, AT3G45050, SETH2, AT3G07045, LOX2, AT3G45230, AT3G45310, AT3G45320, AT3G07155, AT3G45630, AT3G45638, NAXT1, AT3G45730, AT3G45770, AT3G45790, EXLA1, AT3G07315, HTB9, ZAT7, AT3G07325, MYB48, HERK1, AT3G46320,
AT3G46370, AT3G46380, AT3G07435, AT3G46540, AT3G46600, PTAC16, AT3G07545, RABA2c, AT3G07555, AT3G46845, AT3G46850, PHT4;3, AT3G47010, AT3G47020, AT3G47080, AT3G07655, AT3G07665, AT3G07675, MIR2933b, AT3G47250, PLC8, AT3G07705, AT3G47295, AT3G07765, LHCA4,
CDF3, MDH, AT3G47560, AT3G47570, PYE, AT3G07805, ABCA2, ABCA7, AT3G47800, AT3G47830, AT3G47850, GTR1, AT3G07845, AT3G07855, AT3G48030, AT3G48060, RR5, AT3G48115, AT3G48120, AT3G48140, APC8, DEL1, ALDH10A9, AT3G48180, CYP71A25,
CEP3, AT3G48440, AT3G48460, KING1, CSR1, AT3G48570, AT3G48600, NPC6, AT3G48660, IDN2, AT3G48675, GAMMA CAL2, CXE12, CXE13, AT3G48710, GSA2, SPT1, AT3G48980, BBC1, AT3G49020, AT3G49070, PRXCA, AT3G49115, PRXCB, AT3G49140,
AT3G49160, iqd21, AT3G49350, NAC062, AT3G49540, BCAT3, AT3G49770, AT3G49796, AT3G49800, AT3G49810, ARLA1C, AT3G49890, AT3G49930, AT3G49970, CYCD3;3, AT3G50210, CEJ1, AT3G50270, CEN2, AT3G50400, HR1, SNRK2.2, AT3G50505, AT3G50590, AT3G08120,
DWF4, U1-70K, AT3G50690, MIR8167c, AT3G08160, GATL2, AT3G50800, AT3G08165, PSBO2, COR413-PM2, AT3G50840, AT3G50845, AT3G50850, AT3G50860, AT3G50880, AT3G50910, BCS1, AT3G51090, AT3G08185, AT3G51180, AT3G51280, AT3G51370, MIR171a, IQD20, AT3G51390,
AT3G08200, AT3G51400, SSL4, DGAT2, AT3G51530, AT3G51540, LTP12, WNK5, AT3G51660, AT3G51720, AT3G51750, G4, SAC8, CAM9, AT3G51930, AT3G51980, AT3G51990, AT3G08225, AT3G52040, AT3G52050, AT3G52060, AT3G52070, AT3G52075, NRPB11, AT3G52100,
SEX4, PHF1, AT3G52240, AT3G52250, IQD3, AT3G52330, SPP2, AT3G52350, AT3G52360, AT3G52440, UEV1D-4, AT3G52605, AT3G52610, AT3G08280, MIR5633, AT3G52730, AT3G52740, AT3G52760, AT3G52765, ZPR3, PAP20, BGAL2, VSR1, AT3G52870, MDAR1,
FBA8, CYP76G1, AT3G53040, AT3G53050, SK6, VPS37-1, LUT1, MYB27, UMAMIT6, AT3G53235, RLP45, CYP71B32, AT3G53320, AT3G53330, NF-YB10, AT3G53342, RIP3, AT3G53380, AT3G53400, UXS1, AT3G08350, PPa4, AGD6, Fes1B, AT3G53860,
AT3G53870, UPP, AT3G53950, AT3G54000, HCEF1, AT3G54085, FLN1, PTR1, AT3G54200, AT3G54210, SCR, AT3G54250, AT3G54270, AT3G54290, AP3, AT3G54360, AT3G54363, SAC3C, AT3G54460, SETH3, AT3G08415, AT3G54760, AT3G54790, AT3G54800, BME3,
AT3G08430, AT3G08435, ATVPS33, MRH2, LHCA1, AT3G54910, PMR6, GSTL2, TT5, ABCG19, AT3G55240, AT3G08455, AT3G08465, HEXO1, UBC14, AT3G55430, TPI, PBL1, AT3G08485, PAT2, AT3G55485, EXPA16, RTFL7, AGF2, AT3G55570,
P5CS2, DFD, AT3G55640, PROT2, AT3G55760, WLIM2b, AT3G55795, SBPASE, U5.1b, SUE4, CCR3, UGP3, AT3G56080, AT3G56085, MRLK, EIF3C, AT3G56320, AT3G56330, RR17, AT3G56430, ATG18D, U2.6, AT3G56730, CAM3, AT3G08765,
AT3G56930, AT3G08805, SIP2;1, PIP5K4, AT3G57020, CBL, AT3G57060, AT3G57062, BG1, AT3G57280, ACA11, AT3G08895, AT3G57340, AT3G57370, AT3G57380, AGL18, SIP2, CPK32, NAGK, AT3G57570, AT3G57630, AT3G57680, U2.3, AT3G57770, AT3G57790,
SCE1, AT3G57890, SPL15, AT3G57930, AT3G57940, AT3G09025, AT3G09065, PDCB5, AT3G58110, AT3G09095, BZIP61, AT3G58150, XIJ, BS14A, AT3G58180, AT3G58430, SPP1, PP2A-4, AT3G58510, AT3G58520, AT3G58530, AT3G58560, AT3G58660, CSY2, AT3G58760,
AT3G58770, SHP1, AT3G58900, AT3G59150, PRN, AT3G59270, AT3G59340, AT3G59350, GCN2, AT3G59430, RBL13, AT3G59680, SAC9, AT3G59780, LETM1, MIR827, ARGOS, AT3G59940, MTHFR1, SK13, SK5, AT3G09315, SPL12, AT3G60050, AT3G60060,
AT3G60070, AT3G60075, AT3G60080, AT3G09355, AT3G60110, AT3G60200, AT3G60238, AT3G60260, AT3G60380, AT3G60440, AT3G60480, AT3G60490, AT3G09415, AT3G09425, AT3G09435, AT3G09445, CYCP3;2, CDS5, AT3G60660, TTN1, AT3G60750, DHDPS1, AT3G09495, FLA10, AT3G60910,
AT3G60960, MIR1888b, AT3G60966, AT3G60980, CYP76C7, NTMC2T4, GAUT1, LCR53, AT3G61180, BAP1, MYB17, MIR8182, AT3G61260, AT3G61270, AT3G09635, AT3G09645, AT3G61360, AT3G61370, BRH1, AT3G61480, AT3G61560, SLD1, POB1, AT3G09675, SDG14,
AT3G61750, AT3G61755, AT3G61920, AT3G61950, AT3G61962, AT3G61980, GLP10, AT3G62060, AT3G62070, AT3G62080, PIL2, AT3G62120, LCD, AT3G62160, AT3G62220, DAF1, AT3G62240, AT3G62245, UBQ5, AT3G62260, AT3G62280, AT3G62285, ARFA1E, DUF7, AT3G62310,
AT3G62320, AT3G62360, AT3G62370, TBL6, AT3G62400, AT3G09775, AT3G62560, AT3G09815, AT3G62590, ATERDJ3B, MYB11, AT3G09825, AT3G09835, AT3G62615, GATL7, AT3G09855, AT3G09865, PRP3, ATL5, AT3G62695, AT3G62710, XT1, AT3G62735, BGLU7, AT3G62790,
DRB4, AT3G62810, AT3G62840, AT3G62930, AT3G62940, AT3G62970, TIR1, AT3G62990, AT3G63020, MBD4, AT3G63050, AT3G63052, EDL3, AT3G63070, AT3G63093, AT3G09905, CSP41A, AT3G09935, AT3G09945, AT3G63240, ATMRK1, AT3G63290, FKD1, BIL4, TRM5,
CKX6, AT3G63445, AT3G09965, CCD1, BB, EDA34, AT4G00163, AT4G00165, YAB3, AT4G00200, EDA8, AT4G03555, AT4G03575, RLK4, TRM15, CCT, BAM2, AT4G00500, AT4G00520, AT4G00530, DGD2, BSK3, SK32, QUA3, TRM9,
iqd17, ATOZI1, AT4G00893, AT4G00895, ECA2, AT4G00905, AT4G00920, CNGC13, AT4G03855, AT4G01090, GBF2, AT4G01130, AT4G01150, AT4G01210, AT4G01280, AT4G01395, AT4G01400, AT4G01410, AT4G01435, NGA4, AT4G01575, AT4G03895, AT4G01590, AT4G01593, AT4G01610,
AT4G01650, AT4G01670, AT4G01671, AT4G03955, WRKY47, KCO5, AT4G01870, AT4G01930, AT4G01935, STS, AT4G02030, MSH6, GATL6, SYP42, AT4G02200, AT4G04075, SUS3, GH9B13, AT4G02340, SEC15B, AT4G02420, AT4G02425, SR34b, XT2, MLO1,
AT4G02620, AT4G02630, NET1C, AT4G02715, AT4G02725, AT4G02720, GA1, AT4G02850, AT4G02920, AT4G03140, GRH1, XTH9, AT4G03260, CYCD6;1, PETC, AT4G03380, PP2C52, AT4G03505, RMA1, ATHM2, AT4G03600, AT4G03610, AT4G03820, AT4G03945, AT4G03965,
FIB, MEE51, AT4G04190, AT4G04200, RLP46, RbcX1, AT4G04340, WRKY42, CRK40, APR1, ATPC1, CPK23, AT4G04965, AT4G04790, MSRB3, AT4G04995, KEA3, AT4G05005, PDF2, AT4G04925, ALN, GSL1, FBS3, AT4G05070, AT4G05071,
AT4G05090, FUR1, RFNR1, AT4G06534, VFB3, AT4G07408, AT4G07825, CSLC12, KNAT1, AT4G08230, AT4G08250, AT4G08310, TPR8, AT4G05435, SUB1, AT4G08850, AT4G05615, FBW2, AT4G05690, TL29, AT4G09012, ISA3, AT4G05695, AT4G09060, AT4G09150,
AT4G05700, AT4G09520, AT4G09560, AT4G09620, AT4G05730, AT4G09640, AT4G09890, MES12, AT4G09920, AT4G09965, AT4G09970, AT4G10010, AT4G10030, AT4G10130, AT4G10140, AT4G10200, LHCB5, AT4G10360, AT4G05780, NIP5;1, MEE53, AT4G10650, AT4G05810, AT4G10730, AT4G05815,
AT4G10740, AT4G10750, AT4G10790, AT4G10800, AT4G10820, KLCR1, AT4G10910, AT4G10930, NDPK3, AT4G05845, 3xHMG-box1, TUF, BTI2, ACS6, MPK5, AT4G11355, RHA1B, AT4G11521, AT4G11560, AT4G11570, GPX6, AT4G11630, AT4G11670, AT4G11810, HMGS,
AT4G11860, CCS52A2, AT4G12065, AT4G12070, AT4G12240, CYP706A4, CYP706A5, CYP706A6, AT4G12340, PSAL, AT4G12840, AT4G12850, ENODL19, AT4G12890, AT4G12990, AT4G06000, AT4G13010, MHK, CLE44, AT4G13220, NYC1, NIG, RTFL12, SUVH9, AT4G06080,
MIR863, AT4G13500, AMT1;1, AT4G13505, AT4G13540, MIR857, MIR397b, AT4G13630, UNE16, AT4G13710, AT4G13800, SHM4, AT4G13990, SBP1, MEE48, AT4G14103, ARPC4, PDS3, RHF1A, AT4G14230, AT4G14272, AT4G14290, AT4G14300, CKI1, AT4G14420,
AT4G14490, AT4G14500, IAA1, CIPK4, AT4G06205, CLL2, AT4G14746, IQD19, AT4G14819, OASA1, FdC1, AT4G06285, AT4G14920, AT4G14930, AT4G14990, AT4G15010, AT4G15020, AT4G15025, AT4G15070, FAR1, SDG2, BAM5, ABCG30, ABCG43, AT4G15240,
AT4G15245, AT4G06300, BBX9, ATB' GAMMA, AT4G15420, AT4G15470, UGT84A3, UMAMIT38, IAGLU, CLA1, AT4G06335, DI21, AT4G16141, IMPA-2, AT4G16146, AT4G16162, AT4G16180, AT4G16190, AT4G16260, NRPB9B, AT4G06390, AT4G16442, INT4, AT4G16500, AT4G16510

Transcription factor: ARR14 (response regulator 14)
